CCDC14 (Homo sapiens): relations recorded in MSigDB transcription factor motif sets

CCDC14 has its expression controlled by FOXO4; JUN; MEF2A; NFE2L2; POU2F1; PPARA; TEF; ZEB1.